# Propanoate metabolism

Organism: Mus musculus
Source: Enrichr library KEGG 2019 Mouse
Set type: genes taking part in a curated pathway
Resource: https://www.kegg.jp/

Genes (31):
Abat, Acaca, Acacb, Acadm, Acat1, Acss1, Acss2, Acss3, Aldh6a1, Bckdha, Bckdhb, Dbt, Echdc1, Echs1, Ehhadh, Hadha, Hibch, Ldha, Ldhal6b, Ldhb, Ldhc, Dld, Mcee, Mlycd, Mmut,
Pcca, Pccb, Acat2, Sucla2, Suclg1, Suclg2
